Gene set: genes up-regulated in glomeruli of WT1het mouse model of FSGS, at age of 12 weeks
Species: Homo sapiens
Database: Enrichr library Enrichr Users Contributed Lists 2020
Set type: gene lists contributed by users
Resource: https://maayanlab.cloud/Enrichr

Genes (534):
A4GALT ABCA1 ABCA4 ABCA6 ABCC9 ABRA ACMSD ACRV1 ACTA2 ACTG1 ACTN1 ADAM11 ADAM12 ADAM22 ADAMTS1 ADAMTS2 ADAMTS9 ADAMTSL4 ADGRE1 ADORA1 ADRA1A AEBP1 AGT AHNAK AKAP12
AKAP6 ALDH1A2 ANGPT4 ANKRD1 ANXA1 ANXA3 AOC1 AP1S2 APELA APLN APLNR APOE AQP1 ARHGAP22 ARHGAP4 ARHGDIB ARHGEF5 ASXL3 ATF3 ATP8B4 B4GALT5 BCL7A BIK BMP2 BMP4
BMX BOK BST2 BUB1 C1QA C1QB C1QC C1QTNF5 C3 C4A C4B C4B_2 C7 CACNB2 CADM1 CAMKK1 CAP2 CCBE1 CCDC184 CCDC3 CCDC68 CCDC86 CCDC88C CCL2 CCNB2
CCNL2 CCR2 CD248 CD302 CD44 CD74 CD93 CDC42EP3 CDH11 CDH13 CDH6 CDK1 CDK6 CDKN2A CDKN2B CELF2 CENPF CEP55 CFAP43 CFI CH25H CHAD CHKA CHKB CHST15
CHTF18 CIITA CLDN1 CLEC10A CLMP CNDP2 CNTNAP2 COL12A1 COL14A1 COL19A1 COL1A1 COL3A1 COL5A3 COL6A1 COL6A2 COL6A3 COL6A6 COL8A1 CORIN CP CPA3 CPE CPNE4 CPNE7 CSMD1
CSRP1 CTIF CTSK CTSS CX3CR1 CXCL1 CXCL10 CXCL13 CXCL14 CXCL2 CXCL3 CXCL9 CYBB CYP1B1 DAPK2 DBF4 DCN DDC DDX60 DIAPH3 DKK2 DMD DNA2 DTX3 DUSP1
DZIP1L E2F7 EDN1 EGFLAM EGFR EGR1 EHF ELMOD1 EMP2 ENDOD1 ENO3 EPB41L1 EPB41L4A EPHA6 EPS8 ERC2 ERRFI1 ESM1 ESR1 EVC2 F2R F2RL1 FADS2 FAM20C FAT1
FAT4 FBLIM1 FBLN1 FBLN5 FBLN7 FBN1 FBN2 FERMT1 FGA FGD3 FGF1 FGF2 FGG FILIP1L FLNA FN1 FREM1 FREM2 FST FSTL1 GADD45B GAS6 GBP1 GBP2 GBP3
GBP5 GDF6 GDNF GHR GLI1 GLIS3 GPC3 GPIHBP1 GPR176 GPR183 GPT2 GREB1L GREM2 GRK3 GXYLT2 HAVCR1 HDAC9 HGF HK3 HNF1B HOXB9 HPD HPS5 HS6ST2 HSD3B1
HSD3B2 ICAM1 IFIT2 IFIT3 IGF1 IGFALS IGFBP3 IGSF10 IL15RA IL17RD IL1R1 IL33 IRAK2 IRF1 IRF5 IRF7 IRF8 ISLR ITGA11 ITGAX ITGB6 ITIH5 ITPK1 ITSN1 JAG1
KCND3 KCNQ5 KIF12 KLF6 KLHL30 KLHL6 KSR2 KYNU LAMA1 LAMB1 LAMC2 LAMC3 LAPTM5 LBP LCN2 LDB3 LGALS1 LGALS3 LHX6 LILRA5 LMBR1L LMOD1 LMTK3 LOXL1 LOXL2
LPL LRP4 LRRC4 LRTM2 LTBP2 MAFF MAFG MAGI3 MAMLD1 MAP3K14 MAP6 MARK1 MCOLN3 MFRP MGP MISP MLXIPL MMP10 MMP11 MMP13 MMP2 MMP27 MPEG1 MROH1 MTAP
MTHFR MTMR11 MYH10 MYH11 MYL9 MYO5B MYOM1 NALCN NCAPD2 NCKAP1L NCKAP5 NDST3 NET1 NETO2 NFKBIZ NGF NHS NID1 NLRC5 NRG1 NRP2 NRXN3 NT5E NTRK2 OAF
OGN OLFML1 OSMR P2RX1 PALM3 PARM1 PARP8 PAX2 PAX8 PCDH17 PCGF5 PCYT2 PDE4D PDGFA PDLIM1 PDLIM5 PDLIM7 PEG3 PERP PHKG1 PI15 PICALM PID1 PIK3R1 PKDREJ
PKHD1 PKIA PLA2G2C PLA2G4A PLAU PLCXD2 PLD4 PLEKHA6 PLEKHH1 PLOD2 PLVAP PPIC PPL PPP1R14A PRELP PRKAG2 PRKAR2B PRKCD PROM1 PRRG4 PRSS23 PRUNE2 PTAFR PTER PTGDR2
PTGIS PTGS2 PTPRC PTPRK PTPRQ R3HDML RAB3C RALGAPA2 RALGDS RASA4 RASA4B RBFOX1 RDH10 RDH16 RECK REEP1 RERG RET RGCC RGL3 RHBDF1 RHOBTB1 RHOD RHOJ RIC3
RILP RIMS2 RNF145 ROBO3 RPRM RSAD2 RUNX1 SACK1G SAT1 SATB2 SCIN SCLY SCN2B SEC23B SEC24D SELE SEMA3A SEMA3B SEMA3D SEMA4B SEMA4D SERPINE1 SERPINE2 SETBP1 SH3BP2
SH3BP5L SHANK2 SHTN1 SLC11A2 SLC13A1 SLC1A2 SLC22A13 SLC27A3 SLC34A2 SLC39A8 SLC4A11 SLC6A12 SLC6A18 SLC6A6 SLC7A2 SLC9A5 SLCO2B1 SLCO4A1 SLIT3 SMOC2 SMYD1 SNTB2 SNX29 SNX29P2 SOAT1
SOCS2 SOST SPAG5 SPHKAP SPI1 SPNS3 SPON2 SPRR1A STAC STARD13 STAT1 STRA6 SWAP70 SYNPO2 SYT12 TACC2 TAGLN TCP11L1 TFEC TGFB2 TGFB3 THBS1 TK1 TLR4 TLR5
TLR9 TMEM176A TMEM176B TMEM37 TNC TNFAIP3 TNFRSF12A TNFRSF18 TNFRSF19 TNFSF10 TNFSF8 TNN TNNT2 TOP2A TPM1 TPM2 TPPP3 TPRA1 TRAF1 TRIM43 TRIM43B TRIM46 TRIM49 TRIM49B TRIM49C
TRIM49D1 TRIM49D2 TRIM51 TRIM51G TRIM58 TRIM64 TRIM64B TRIM64C TRIM7 TRIM77 TRPV2 TSPAN6 TTLL10 TTLL6 TTN TUB TXLNB UBD UBE2C UGT3A1 UGT3A2 USP6NL VEGFC VEGFD VEPH1
VMP1 WASF3 WDFY4 WDR86 WNT7B XKR4 YPEL2 ZDHHC2 ZMYND15
